Organism: Rattus norvegicus
Source: Gene Ontology annotations
Aspect: biological process
Evidence codes: IBA biological aspect of ancestor; IEA electronic annotation; ISO sequence orthology; ISS sequence or structural similarity

Genes annotated directly (15):
- Bbof1 (basal body orientation factor 1): involved in, ISO
- Ccdc146 (coiled-coil domain containing 146): involved in, ISS; IEA; ISO
- Cfap157 (cilia and flagella associated protein 157): involved in, ISS; IBA; IEA; ISO
- Cfap20 (cilia and flagella associated protein 20): involved in, IBA
- Cfap206 (cilia and flagella associated protein 206): involved in, ISS; IBA; IEA; ISO
- Cfap43 (cilia and flagella associated protein 43): acts upstream of or within, ISO | involved in, IBA; IEA; ISO
- Cfap44 (cilia and flagella associated protein 44): acts upstream of or within, ISO | involved in, IBA; IEA; ISO
- Cfap47 (cilia and flagella associated protein 47): involved in, ISO
- Cfap58 (cilia and flagella associated protein 58): acts upstream of or within, ISO | involved in, IEA; ISO
- Dnah1 (dynein, axonemal, heavy chain 1): involved in, ISS; ISO
- Dnah12 (dynein, axonemal, heavy chain 12): involved in, ISS; IEA; ISO
- Drc9 (dynein regulatory complex subunit 9): involved in, ISS; IBA; ISO
- Fsip2 (fibrous sheath-interacting protein 2): acts upstream of or within positive effect, ISO
- Spef2 (sperm flagellar and cilia associated 2): acts upstream of or within, ISO | involved in, ISS; IBA; ISO
- Zmynd12 (zinc finger, MYND-type containing 12): involved in, ISO

Genes annotated directly: involved in, IBA; IEA; ISO (4):
Armc2 Ttc12 Cfap65 Cfap97d1

Genes annotated directly: acts upstream of or within, ISO (10):
- Ube2b (ubiquitin-conjugating enzyme E2B)
- Neurl1 (neuralized E3 ubiquitin protein ligase 1)
- Ift88 (intraflagellar transport 88)
- Cfap69 (cilia and flagella associated protein 69)
- Spag16 (sperm associated antigen 16)
- Spag6l (sperm associated antigen 6-like)
- Meig1 (meiosis/spermiogenesis associated 1)
- Bbs2 (Bardet-Biedl syndrome 2)
- Pdcl2 (phosducin-like 2)
- Pla2g3 (phospholipase A2, group III)

Genes annotated directly: involved in, IEA; ISO (4):
- Dnah3 (dynein, axonemal, heavy chain 3)
- Tbc1d21 (TBC1 domain family, member 21)
- Drc7 (dynein regulatory complex subunit 7)
- Mns1 (meiosis-specific nuclear structural 1)

Genes annotated directly: acts upstream of or within, ISO | involved in, IBA (4):
- Tpgs1 (tubulin polyglutamylase complex subunit 1)
- Cep131 (centrosomal protein 131)
- Ttll5 (tubulin tyrosine ligase like 5)
- Ttll1 (TTL family tubulin polyglutamylase complex subunit L1)

GO term: sperm axoneme assembly
The assembly and organization of the sperm flagellar axoneme, the bundle of microtubules and associated proteins that forms the core of the eukaryotic sperm flagellum, and is responsible for movement.
Identifier: GO:0007288
Parent terms: is a developmental process involved in reproduction; is a axoneme assembly; part of sperm flagellum assembly
